Organism: Homo sapiens
Source: miEAA, miRTarBase mature

microRNAs (26):
hsa-miR-6874-5p hsa-miR-3907 hsa-miR-103a-2-5p hsa-miR-4685-5p hsa-miR-504-3p hsa-miR-6888-5p hsa-miR-6500-5p hsa-miR-6815-3p hsa-miR-7847-3p hsa-miR-4700-3p hsa-miR-7114-5p hsa-miR-6837-5p hsa-miR-122-5p hsa-miR-7843-3p hsa-miR-4786-3p hsa-miR-6880-5p hsa-miR-3135b hsa-miR-211-3p hsa-miR-4257 hsa-miR-7113-5p hsa-miR-1287-5p hsa-miR-5000-3p hsa-miR-4436a hsa-miR-7845-5p hsa-miR-4633-3p
hsa-miR-505-5p

microRNA set: ISY1-RAB43
